Gene set: Lung transplant
Species: Homo sapiens
Database: Enrichr library PheWeb 2019
Set type: genes mapped to variants associated with a trait
Resource: http://pheweb.sph.umich.edu/

Genes (15):
EEF2KMT, CACNA2D3, PRKN, AFF2, ETV1, NPSR1, OR4C5, CRIM1, IRF2, CDH8, AGBL1, LINC02877, CSF2RA, FMR1NB, BLID
